Smyd1 (SET and MYND domain containing 1)
Mus musculus, RegNetwork

Targets (5):
Hdac1 Hdac2 Hdac3 Naca Trp53
